WAY-613991
Homo sapiens, Probes & Drugs

Targets (8):
- ALOX15 (arachidonate 15-lipoxygenase): biochemical pActivity 5.0
- CASP1 (caspase 1): biochemical pActivity 4.6
- CASP7 (caspase 7): biochemical pActivity 4.6
- KMT2A (lysine methyltransferase 2A): biochemical pActivity 4.6
- LMNA (lamin A/C): biochemical pActivity 4.9
- MAPT (microtubule associated protein tau): biochemical pActivity 5.0
- MEN1 (menin 1): biochemical pActivity 4.6
- PTPN11 (protein tyrosine phosphatase non-receptor type 11): biochemical pActivity 4.7
